# positive regulation of smooth muscle cell differentiation (GO:0051152)

Organism: Homo sapiens
Source: miEAA, GO Annotations indirect mature

microRNAs (79):
hsa-miR-6875-3p, hsa-miR-516a-3p, hsa-miR-1-3p, hsa-miR-4685-3p, hsa-miR-4469, hsa-miR-660-5p, hsa-miR-4287, hsa-miR-4778-5p, hsa-miR-141-5p, hsa-miR-211-5p, hsa-miR-3124-3p, hsa-miR-5006-3p, hsa-miR-4723-3p, hsa-miR-145-5p, hsa-miR-3613-3p, hsa-miR-4713-5p, hsa-miR-5591-3p, hsa-miR-3667-5p, hsa-miR-6867-3p, hsa-miR-607, hsa-miR-877-3p, hsa-miR-4659b-3p, hsa-miR-4652-3p, hsa-miR-623, hsa-miR-548d-3p,
hsa-let-7i-3p, hsa-miR-516b-3p, hsa-miR-7106-3p, hsa-miR-130b-5p, hsa-miR-5088-3p, hsa-miR-6892-3p, hsa-miR-548h-3p, hsa-miR-642a-5p, hsa-miR-4691-5p, hsa-miR-2276-5p, hsa-miR-1470, hsa-miR-1238-3p, hsa-miR-6832-3p, hsa-miR-7162-5p, hsa-miR-6809-3p, hsa-miR-4778-3p, hsa-miR-627-3p, hsa-miR-4753-3p, hsa-miR-6798-3p, hsa-miR-629-3p, hsa-miR-548ac, hsa-miR-548bb-3p, hsa-miR-548z, hsa-miR-4755-5p, hsa-miR-4520-3p,
hsa-miR-6515-3p, hsa-miR-6769b-3p, hsa-miR-5571-5p, hsa-miR-3183, hsa-miR-7113-3p, hsa-miR-6749-3p, hsa-miR-204-5p, hsa-miR-6846-3p, hsa-miR-6792-3p, hsa-miR-548as-3p, hsa-miR-1236-3p, hsa-miR-335-3p, hsa-miR-3662, hsa-miR-2115-5p, hsa-miR-4667-3p, hsa-miR-4520-2-3p, hsa-miR-6833-3p, hsa-miR-4529-3p, hsa-miR-7850-5p, hsa-miR-3646, hsa-miR-3182, hsa-miR-6780a-3p, hsa-miR-3927-5p, hsa-miR-6124, hsa-miR-3978,
hsa-miR-4659a-3p, hsa-miR-3148, hsa-miR-9-5p, hsa-miR-4768-5p
